Gene set: 16014971-Table1
Species: Homo sapiens
Database: Harmonizome dataset GeneSigDB Published Gene Signatures
Study: PMID:16014971
Link: http://genesigdb.org/genesigdb/signaturedetail.jsp?signatureId=16014971-Table1
Set type: PubMedID
Association: gene-PubMedID associations by PubMedID of publication reporting gene signature
Measurement: association by data aggregation

Genes (17):
FGG, TOX3, AGR2, RGCC, SLC7A7, FGA, TM4SF20, HGD, S100P, TM4SF4, UPK1B, VCAN, FGB, RNASE4, ABCG1, FXYD2, FGL1
